developmental and epileptic encephalopathy 91
Homo sapiens, Alliance of Genome Resources disease annotations

A developmental and epileptic encephalopathy characterized by onset of refractory multifocal seizures in the first weeks or years of life, delayed psychomotor development, poor or absent speech, and severe to profound intellectual disability that has material basis in heterozygous mutation in the PPP3CA gene on chromosome 4q24.

Identifier: DOID:0080472
Synonyms: DEE91; IECEE1; infantile or early childhood epileptic encephalopathy 1
Parent terms: is a autosomal dominant disease; is a developmental and epileptic encephalopathy
Evidence codes: IAGP association of genotype and phenotype

Associated genes (1):
- PPP3CA (protein phosphatase 3 catalytic subunit alpha): implicated, IAGP
